# Zkscan4 (zinc finger with KRAB and SCAN domains 4)

Organism: Mus musculus
Source: DoRothEA, low-confidence levels D and E
Confidence scale: A (highest, curated) to E (lowest, predicted from motifs or co-expression)

Confidence E, positive mode of regulation (220):
Pdcl, Nagpa, Zfp62, Cyb561d1, Zfp748, Zwint, Zfp458, Bloc1s3, 2310057M21Rik, Ccdc142, Mppe1, Map10, Kdm4a, Brf2, Pigv, Cabp4, Tefm, Zscan25, Ttc5, Edrf1, Osgep, Hfe, Mgme1, Med18, Ttc9c,
Hyls1, Vma22, Zfp661, Zfp459, Zbtb39, Tfap4, Rmi1, Pex11b, P2ry13, Mrps33, Zfp3, Mblac2, Fosl2, Dolpp1, Zfp558, Oard1, Med9, Fgd2, Paqr8, Zscan26, Ift70a1, Exo5, Zfp64, Zkscan7, 1700003E16Rik,
Nhlrc3, Tssk6, Ehmt2, Palb2, Rbm43, Zfp94, Wdcp, Wdr5b, Zfp712, Zfp59, Clk2, A130010J15Rik, Mocs3, Zfp850, Bscl2, Henmt1, Yae1d1, Zswim1, Zfp738, Taco1, Plpp6, Zc3h10, Zscan2, Kmo, Zfp607a,
Zkscan6, Ift70a2, Zbtb34, Zfp65, Lysmd1, Zfp180, Zfp595, Zfp729a, Zfp212, Smug1, Bcdin3d, Hps3, Rad51d, Mthfsd, Nsl1, Zfp78, Gtf2e1, Fkbp15, Bbs10, Zfp953, Jkamp, Zfp606, Jkampl, Zfp646, Jrk,
Zfp112, Tmem60, Poll, Zkscan5, Fam217b, Rnf34, Spdye4a, Cd4, Slf2, Zfp60, Dffb, Spdye4b, Zfy2, Dnajc28, Scnm1, Iffo1, Poc5, Hectd3, Mrm2, Sufu, Mettl13, Zfp623, Nme6, Cd180, Mettl18,
Zfp69, Nif3l1, Cyren, Slc37a4, Cd84, Pigb, Zscan12, Kbtbd7, Ptcd2, Mcm9, Hars2, Trim32, Batf2, Nrros, Casp2, Zfp626, Zfp174, Alkbh4, Mterf1b, Zfp786, Cmtr2, Etaa1, Vps33a, Ift70b, Glt8d1,
Glmp, Aste1, Ddias, Rbm45, Fastkd3, Kbtbd6, Cpox, Zbtb3, Frat1, Thyn1, Csrnp1, Zfp691, Klhl9, Inka1, Aasdh, Zik1, Gmpr2, Scyl3, Zbtb14, Mrps14, Tmem169, Zfp607b, Rwdd3, Tab1, Nfs1,
Tnfaip8l2, Snx15, Vangl1, Peg12, Polr2g, Adap2, Obi1, Gemin6, Tigd2, LTO1, Phaf1, Zfp759, Pars2, Skp2, Rnf170, Tmem69, Dbr1, Armcx6, Zswim3, Pdik1l, Zbtb6, Zfp689, Cox18, Faap24, Rtp4,
Wdr53, Mterf1a, Tceanc2, Maff, Zfp457, Zfp729b, Msl2, Zfy1, Manba, Alg1, Ing4, Mrfap1, Tlr6, Abhd10, Pigm, Rfesd, Gimap6, Traip, Pih1d1, Fancf
